Transcription factor: TWIST2 (twist family bHLH transcription factor 2)
Species: Homo sapiens
Database: ChEA3 tissue library, retina
Content: genes co-expressed with the factor in samples of this tissue

Co-expressed genes (300):
SRPX2, CLMP, VEGFC, GBP3, PHLDA2, TWIST1, CREB3L1, GREM1, ANTXR2, SRPX, CDC42EP3, C12orf75, RP11-686D22.3, FOSL1, IFNWP19, CDH13, IFI16, HRH1, FST, LGALS1, NHERF2, AC098614.2, UCN2, CCDC71L, CASP1,
GLT8D2, STAT6, ZCCHC24, LMO7, IKBKE, DAB2, MLPH, POGLUT3, S100A16, LPAR1, EMP3, ECM1, VAMP5, NMI, GPR176, RIN1, CBR3, TPM4, INHBA, STK17A, DRAP1, NRGN, TGFB1I1, TNS2, AHRR,
STEAP1, SH3RF3, RP11-686D22.7, PLIN3, ANXA2, NIBAN2, CAVIN1, CALHM2, ANO10, BMAL2, FXYD5, CSPG4, GLIPR1, RASA3, NT5E, CKLF-CMTM1, AXL, LMNA, MYOF, LIMA1, CAV1, RRS1, ARSJ, PDCD1LG2, SIX1,
FRMD6, FHL2, MSRB3, HTATSF1P2, FHOD1, PLEKHN1, S100A3, AK5, IGFBP6, WNK4, EIF2AK4, SFRP1, NRP1, MT1E, IKBIP, TLR4, QSOX1, MBNL1, PLAT, CKAP4, UBA7, TAX1BP3, TICAM2, REXO2, RUNX2,
SDC1, GJD3, CFAP45, ADAMTSL1, FAM114A1, PPP1R14B, PCED1B, FLOT1, IFNE, C1QTNF2, STARD13, CD59, CITED2, YY2, CREB3L2, FCRLB, WBP1LP2, DCBLD1, SLC26A4, RECQL, BAG3, NKX2-5, TNFRSF1A, DNMBP, PARVA,
ISG15, CFL1, GSTO1, KRTAP1-5, PLAUR, EVA1B, ITPKA, ARPC1B, FADD, NPM1P9, F3, PTGER4, CCDC85B, ANXA1, CCBE1, CD44, RHBDF1, GNAI2, GAS6, ERLIN1, POLR2L, FOXC2, RARG, FMNL1, FOXA1,
WNT5A, GLIS1, FOXM1, ATP8B1, RAB27B, TAGLN2, CAPN2, ADK, NMT2, PHLDA1, NAA50, ARPC5, NKX3-2, GLTP, AC093616.4, ATP10A, CDK2AP1, TMOD3, RASL11A, SEC24D, KLHL5, KCNN4, STK17B, AMIGO2, ITGA2,
CORO1C, ELK3, TMEM171, TMEM71, TOR4A, MSN, FOXD1, SH3BP4, NQO1, G6PD, ARHGAP18, PALM2AKAP2, NAT1, SMIM10, TOMM34, PRR16, AP1S1, LIMS1, CDC42EP5, TFDP1, STING1, STBD1, CSF1, NEXN, AVEN,
WNT5B, CDKN2A, GLRX2, UGDH, EHD2, ALX1, ACTR3, CSRP1, ULBP2, RP11-1070B7.2, STC2, FAH, SOCS1, RAB43, KCTD10, NACC1, RPS9P1, RP11-864G5.1, SERPINB8, ITGB1, MAP7D3, HERC4, CMKLR2, STEAP3, VCL,
ARPC4, IKBKGP1, TRIM8, VPS26A, PDLIM7, EVI2A, TNFRSF10D, SZRD1, HIC1, SERINC2, ARTN, CD151, CPOX, IFNA1, EIF5A, LRRC8E, ILK, RALB, RP11-29H23.5, RP13-128O4.3, MYL6, CBR1, GBP1, COL13A1, KLF2,
TM4SF1, DLC1, CTD-2228K2.1, BAX, MGST1, MMP2, MT2A, HMGA1, TPM2, FHL3, TUBB6, SLC22A4, CPA3, TWSG1, RAP1B, PAPSS2, RAB7B, TRBV12-4, FAS, KCNIP3, ZNF703, SCN9A, PCNPP3, PWP2, STEAP1B,
VIM, TNFRSF12A, NR2F2, RGS10, TXN, RP11-373E16.1, RTL3, PLEKHF1, RP11-598D12.4, MSMP, PLCB3, ADGRL4, RP11-603B24.2, FAM20C, C17orf67, CTB-75G16.1, ALG1L6P, PCDHGA11, SH3RF1, RAB10, SPMAP2L, CLIC4, RGS4, HTR7P1, RRBP1
